Set: Syntaxin Binding (GO:0019905)
Species: Homo sapiens
Database: Enrichr library GO Molecular Function 2026
Set type: genes annotated to a Gene Ontology molecular function
Resource: http://www.geneontology.org/

Genes (28):
- BAIAP3 (BAI1 associated protein 3)
- DAPK1 (death associated protein kinase 1)
- PTPN2 (protein tyrosine phosphatase non-receptor type 2)
- STX10 (syntaxin 10)
- SNAP23 (synaptosome associated protein 23)
- STX16 (syntaxin 16)
- SYT6 (synaptotagmin 6)
- NSF (N-ethylmaleimide sensitive factor, vesicle fusing ATPase)
- SYT1 (synaptotagmin 1)
- STXBP4 (syntaxin binding protein 4)
- ABCA1 (ATP binding cassette subfamily A member 1)
- VPS18 (VPS18 core subunit of CORVET and HOPS complexes)
- CACNA1A (calcium voltage-gated channel subunit alpha1 A)
- ABL1 (ABL proto-oncogene 1, non-receptor tyrosine kinase)
- VAMP2 (vesicle associated membrane protein 2)
- LRRK2 (leucine rich repeat kinase 2)
- GOLGA2 (golgin A2)
- SNAP25 (synaptosome associated protein 25)
- STX7 (syntaxin 7)
- STXBP2 (syntaxin binding protein 2)
- STX8 (syntaxin 8)
- STXBP1 (syntaxin binding protein 1)
- VPS11 (VPS11 core subunit of CORVET and HOPS complexes)
- TMED9 (transmembrane p24 trafficking protein 9)
- TMED10 (transmembrane p24 trafficking protein 10)
- VPS52 (VPS52 subunit of GARP complex)
- STX6 (syntaxin 6)
- STXBP3 (syntaxin binding protein 3)
